NFKB1 (nuclear factor kappa B subunit 1)
Homo sapiens, ChEA3 tissue library, all tissues

Content: genes co-expressed with the factor in samples of this tissue

Co-expressed genes (300):
TRAF1, NFKB2, TNIP1, ZC3H12A, IL1B, TNF, RNF19B, IRAK2, SLAMF7, RELB, ICAM1, ADORA2A, EHD1, CD274, PIM3, AMPD3, TNFAIP8, MSC, TNFAIP2, NINJ1, CCRL2, DUSP5, GPR132, PFKFB3, PIK3R5,
GPR84, CCR5, SERPINB2, PLAUR, SOD2, IL1RN, SRC, TICAM1, CD40, PTGS2, ACOD1, TNFRSF1B, BCL3, SOCS3, DHX58, AC013444.1, MMP19, LILRB2, IFIH1, SQOR, IL10, SLAMF1, IER3, SOCS1, IL27,
CXCL3, NFKBIE, SLC2A6, GRAMD1A, CH507-9B2.1, LCP2, PTPN1, IL1A, TAP1, DUSP2, CD83, IL15RA, PIK3AP1, LILRB4, OASL, CD80, SLC15A3, TNIP3, CXCL8, STX11, IL10RA, SBNO2, SPHK1, NIPAL4, USP12,
LILRB1, GBP2, TNFSF9, MAPKAPK2, SAMSN1, BCL2A1, HELZ2, SLC43A2, PILRA, EMILIN2, STAT5A, LACTB, MAP3K8, TRIM25, MYO1G, ZNFX1, RUNX3, LYN, CCR7, DRAM1, CD68, ARHGAP31, IL6, NEURL3, IRF5,
KDM6B, INSIG1, SIGLEC1, ABTB2, OLR1, CCL3L3, GBP1, CTSZ, RAPGEF1, MAN2B1, HIVEP2, ACSL1, CASP5, KMO, OAS2, MYO9B, RAB7B, CMPK2, MAP2K3, ELF4, CLCF1, IFNGR2, TLR2, HCK, SLC43A3,
TRIP10, EPOP, CEBPB, RASSF5, ADGRE2, TNFRSF4, ADPRH, MX2, LITAF, SGPP2, ARID5A, GADD45B, PLEK, IFIT3, ISG20, IRF7, NFKBIA, LAP3, FMNL3, PPP1R18, RFTN1, AQP9, CCL3, GCH1, NOD2,
LPXN, RP11-12A2.1, MX1, N4BP1, B4GALT5, SUSD6, FFAR3, CD4, DOT1L, PRKCD, COXFA4L3, PML, CD48, ATP13A3, METRNL, LCP1, IFNAR2, CHMP4B, CYTH1, IRF1, VAV1, SNX9, PARP14, IFNB1, HLA-A,
EPSTI1, LGALS9, ELL, KCNN4, SPSB1, DENND5A, MOB3C, NLRP3, ETV3, TSPAN33, PARP12, ZNF267, TRAF3, RSAD2, TNFRSF14, GRN, OGFR, OSCAR, TOM1, FLVCR2, RIPK1, TFEC, PI4K2B, FTL, RHOG,
SIRPA, RAB35, UNC93B1, LILRA3, CSRNP1, ARHGEF2, GPR31, APOL3, SERPINB8, PELI1, TYMP, NR4A3, LAPTM5, FOSL2, LILRB5, TNFAIP3, PPIF, CXCL2, PLEKHO1, MGAT1, BACH1, EHD4, ARHGAP10, NCF2, IFI35,
ZNRF2, C3AR1, PLK3, BATF, P2RX7, NFKBIZ, STK40, SIGLEC9, IFIT2, CHST11, RNF144B, RASL11A, CYP27B1, PSTPIP2, STAB1, IL4R, PLEKHM2, FCGRT, LGMN, CD86, SLC49A3, STAT3, NDST2, VASP, CREG1,
TMEM106A, GBP4, FOLR2, DTX3L, CD53, SLC25A28, PSAP, HCLS1, STAT6, CXCL11, C1QC, MMP9, RHBDF2, CHST7, FNIP2, ITGAX, CYP1B1, DOCK2, CD44, PLEKHO2, CD163, NCKAP1L, OAS1, FAM107B, ADA2,
ATF5, FCER1G, NFE2L2, DSE, CXCL16, TLR8, IFI30, FERMT3, IER5, IL4I1, CDKN1A, PNRC1, CRTC2, REL, LAMP3, GM2A, GPR137B, ABCC1, CTSB, IL23R, FBRS, AP5B1, HLA-DRB1, CTSH, CCR1
